Organism: Homo sapiens
Source: LncTarD

Positively regulated targets (3):
- PTP4A1 (protein tyrosine phosphatase 4A1): Gastric cancer, epigenetic regulation, cell proliferation(+);cell invasion(+);colony formation(+); PMID 30274785
- WDR5 (WD repeat domain 5): Gastric cancer, interact with protein, cell proliferation(+);cell invasion(+);colony formation(+); PMID 30274785
- KAT2A (lysine acetyltransferase 2A): Gastric cancer, interact with protein, cell proliferation(+);cell invasion(+);colony formation(+); PMID 30274785

Regulator (lncRNA or gene): GCAWKR (gastric cancer associated WDR5 and KAT2A binding lncRNA)
